Organism: Homo sapiens
Source: Enrichr library InterPro Domains 2019
Set type: genes whose proteins contain a domain or belong to a family
Resource: https://www.ebi.ac.uk/interpro/

Genes (66):
CENPA, H2AC1, H2AC11, H2AC12, H2AC13, H2AC14, H2AC15, H2AC16, H2AC17, H2AC18, H2AC19, H2AC20, H2AC21, H2AC25, H2AC4, H2AC6, H2AC7, H2AC8, H2AJ, H2AX, H2AZ1, H2AZ2, H2BC1, H2BC10, H2BC11,
H2BC12, H2BC12L, H2BC13, H2BC14, H2BC15, H2BC17, H2BC18, H2BC19P, H2BC20P, H2BC21, H2BC26, H2BC3, H2BC4, H2BC5, H2BC6, H2BC7, H2BC8, H2BC9, H2BW1, H2BW2, H3-3A, H3-3B, H3-4, H3-5, H3C1,
H3C10, H3C11, H3C12, H3C13, H3C14, H3C15, H3C2, H3C3, H3C4, H3C6, H3C7, H3C8, MACROH2A1, MACROH2A2, SOS1, SOS2

Gene set: Histone H2A/H2B/H3
